Organism: Homo sapiens
Source: Harmonizome dataset GO Biological Process Annotations 2023
Set type: biological process
Association: gene-biological process associations from curated gene annotations
Measurement: association by literature curation

Genes (56):
- AKT1 (AKT serine/threonine kinase 1)
- ANXA1 (annexin A1)
- CAV1 (caveolin 1)
- CELA2A (chymotrypsin like elastase 2A)
- CITED1 (Cbp/p300 interacting transactivator with ED-rich tail 1)
- CREB1 (cAMP responsive element binding protein 1)
- CRY1 (cryptochrome circadian regulator 1)
- CYP11A1 (cytochrome P450 family 11 subfamily A member 1)
- CYP11B1 (cytochrome P450 family 11 subfamily B member 1)
- CYP11B2 (cytochrome P450 family 11 subfamily B member 2)
- EIF2B1 (eukaryotic translation initiation factor 2B subunit alpha)
- EIF2B2 (eukaryotic translation initiation factor 2B subunit beta)
- EIF2B3 (eukaryotic translation initiation factor 2B subunit gamma)
- EIF2B4 (eukaryotic translation initiation factor 2B subunit delta)
- EIF2B5 (eukaryotic translation initiation factor 2B subunit epsilon)
- EIF6 (eukaryotic translation initiation factor 6)
- GHRHR (growth hormone releasing hormone receptor)
- GNAI1 (G protein subunit alpha i1)
- GPER1 (G protein-coupled estrogen receptor 1)
- IGFBP5 (insulin like growth factor binding protein 5)
- IRS1 (insulin receptor substrate 1)
- KHK (ketohexokinase)
- LEP (leptin)
- MC4R (melanocortin 4 receptor)
- MEAK7 (MTOR associated protein MEAK7)
- OGT (O-linked N-acetylglucosamine (GlcNAc) transferase)
- PCK1 (phosphoenolpyruvate carboxykinase 1)
- POMC (proopiomelanocortin)
- PRLH (prolactin releasing hormone)
- REG1A (regenerating family member 1 alpha)
- REG1B (regenerating family member 1 beta)
- REG3A (regenerating family member 3 alpha)
- REG3G (regenerating family member 3 gamma)
- ROCK1 (Rho associated coiled-coil containing protein kinase 1)
- ROCK2 (Rho associated coiled-coil containing protein kinase 2)
- SIRT1 (sirtuin 1)
- SLC24A4 (solute carrier family 24 member 4)
- SLC27A1 (solute carrier family 27 member 1)
- SLC2A1 (solute carrier family 2 member 1)
- SORT1 (sortilin 1)
- SRC (SRC proto-oncogene, non-receptor tyrosine kinase)
- STAT1 (signal transducer and activator of transcription 1)
- STAT2 (signal transducer and activator of transcription 2)
- STAT3 (signal transducer and activator of transcription 3)
- STAT4 (signal transducer and activator of transcription 4)
- STAT5A (signal transducer and activator of transcription 5A)
- STAT5B (signal transducer and activator of transcription 5B)
- STAT6 (signal transducer and activator of transcription 6)
- TCF12 (transcription factor 12)
- TGFBR3 (transforming growth factor beta receptor 3)
- TRIM16 (tripartite motif containing 16)
- TSC1 (TSC complex subunit 1)
- XBP1 (X-box binding protein 1)
- ZBED3 (zinc finger BED-type containing 3)
- ZBTB7B (zinc finger and BTB domain containing 7B)
- ZFP36L1 (ZFP36 like 1 zinc finger CCCH-type)

Set: response to peptide hormone
Any process that results in a change in state or activity of a cell or an organism (in terms of movement, secretion, enzyme production, gene expression, etc.) as a result of a peptide hormone stimulus. A peptide hormone is any of a class of peptides that are secreted into the blood stream and have endocrine functions in living animals. (Gene Ontology, GO_0043434)
Link: http://amigo.geneontology.org/amigo/term/GO_0043434
